PIAS4
Homo sapiens, miEAA, miRTarBase mature

microRNAs (33):
hsa-miR-6787-5p, hsa-miR-5090, hsa-miR-4655-5p, hsa-miR-3960, hsa-miR-135a-5p, hsa-miR-1307-3p, hsa-miR-135b-5p, hsa-miR-8072, hsa-miR-663a, hsa-miR-6770-3p, hsa-miR-7108-3p, hsa-miR-324-5p, hsa-miR-185-3p, hsa-miR-604, hsa-miR-4800-5p, hsa-miR-6793-3p, hsa-miR-4638-5p, hsa-miR-7114-5p, hsa-miR-3138, hsa-miR-6815-3p, hsa-miR-744-5p, hsa-miR-6775-5p, hsa-miR-4758-3p, hsa-miR-4467, hsa-miR-4632-3p,
hsa-miR-6820-5p, hsa-miR-1908-5p, hsa-miR-6816-3p, hsa-miR-5699-5p, hsa-miR-4767, hsa-miR-6829-5p, hsa-miR-1203, hsa-miR-4707-3p
